# Wnt-Frizzled-LRP5/6 complex

Organism: Canis lupus familiaris
Source: Gene Ontology annotations
Aspect: cellular component
Evidence codes: IEA electronic annotation

A protein complex containing a secreted Wnt protein associated with its receptor, Frizzled (Fz), and co-receptor low density lipoprotein receptor-related protein 5 (LRP5) or LRP6.

Genes annotated directly (2):
- WNT3A (Wnt family member 3A): part of, IEA
- LRP6 (LDL receptor related protein 6): part of, IEA

Identifier: GO:1990851
Synonyms: Wnt-FZD-LRP5/6 trimeric complex; Wnt.Fz.LRP ternary complex
Parent terms: is a plasma membrane protein complex
